Organism: Homo sapiens
Source: Rat Genome Database disease ontology annotations
Evidence codes: EXP inferred from experiment; IAGP association of genotype and phenotype; ISS sequence or structural similarity

Genes annotated directly (8):
- RNASEH2B (ribonuclease H2 subunit B): EXP from CTD; IAGP from ClinVar; IAGP from ClinVar PMID:16199547; 2 more
- TREX1 (three prime repair exonuclease 1): EXP from CTD PMID:16845398; ISS from MouseDO
- USP18 (ubiquitin specific peptidase 18): EXP from CTD
- RNASEH2A (ribonuclease H2 subunit A): IAGP from ClinVar PMID:17846997; IAGP from ClinVar PMID:21454563
- IFIH1 (interferon induced with helicase C domain 1): EXP from CTD PMID:24686847; IAGP from ClinVar PMID:25741868
- RNASEH2C (ribonuclease H2 subunit C): IAGP from ClinVar PMID:17846997
- SAMHD1 (SAM and HD domain containing deoxynucleoside triphosphate triphosphohydrolase 1): EXP from CTD PMID:23364794; IAGP from ClinVar; IAGP from ClinVar PMID:16199547; 9 more
- ADAR (adenosine deaminase RNA specific): EXP from CTD PMID:23001123; IAGP PMID:23001123; ISS from MouseDO

Further genes annotated to more specific terms (5):
ATRIP, LOC117038795, DOK7, LSM11, RNU7-1

Disease: Aicardi-Goutieres syndrome
A syndrome that is a genetically heterogeneous encephalopathy characterized in its most severe form by cerebral atrophy, leukodystrophy, intracranial calcifications, chronic cerebrospinal fluid lymphocytosis, increased CSF alpha-interferon, and negative serologic investigations for common prenatal infections.
Identifier: DOID:0050629
Synonyms: AGS; Cree encephalitis; encephalopathy with basal ganglia calcification; familial infantile encephalopathy with intracranial calcification and chronic cerebrospinal fluid lymphocytosis; pseudotoxoplasmosis syndrome
Parent terms: is a autosomal genetic disease; is a basal ganglia calcification; is a syndrome; is a autoimmune disease of the nervous system; is a Nervous System Malformations
Child terms with annotated genes: Aicardi-Goutieres syndrome 1 (4); Aicardi-Goutieres syndrome 2 (1); Aicardi-Goutieres syndrome 3 (1); Aicardi-Goutieres syndrome 4 (2); Aicardi-Goutieres syndrome 5 (1); Aicardi-Goutieres syndrome 6 (1); Aicardi-Goutieres syndrome 7 (1); Aicardi-Goutieres syndrome 8 (1); Aicardi-Goutieres syndrome 9 (1)
